Organism: Homo sapiens
Source: Enrichr library DisGeNET
Set type: genes associated with a disease
Resource: https://www.disgenet.org

Genes (24):
- TST (thiosulfate sulfurtransferase)
- MFSD8 (major facilitator superfamily domain containing 8)
- GUCA1A (guanylate cyclase activator 1A)
- CTNNA1 (catenin alpha 1)
- ECM1 (extracellular matrix protein 1)
- ELOVL4 (ELOVL fatty acid elongase 4)
- CDH3 (cadherin 3)
- ATXN7 (ataxin 7)
- PRPH (peripherin)
- GUCA2A (guanylate cyclase activator 2A)
- CRX (cone-rod homeobox)
- EGF (epidermal growth factor)
- EFEMP1 (EGF-like fibulin extracellular matrix protein 1)
- ABCA4 (ATP binding cassette subfamily A member 4)
- PRPH2 (peripherin 2)
- RP1L1 (RP1 like 1)
- ALDH3A2 (aldehyde dehydrogenase 3 family member A2)
- RPE (ribulose-5-phosphate-3-epimerase)
- ROM1 (retinal outer segment membrane protein 1)
- RDH5 (retinol dehydrogenase 5)
- TIMP3 (TIMP metallopeptidase inhibitor 3)
- MCDR1
- IMPG1 (interphotoreceptor matrix proteoglycan 1)
- PROM1 (prominin 1)

Gene set: Hereditary macular dystrophy
